Gene set: reactive oxygen species biosynthetic process
Species: Homo sapiens
Database: Harmonizome dataset GO Biological Process Annotations 2025
Description: The chemical reactions and pathways resulting in the formation of reactive oxygen species, any molecules or ions formed by the incomplete one-electron reduction of oxygen. (Gene Ontology, GO_1903409)
Link: http://amigo.geneontology.org/amigo/term/GO:1903409
Set type: biological process
Association: gene-biological process associations from curated gene annotations
Measurement: association by literature curation

Genes (9):
NOX4, SOD1, MAOB, PTGES2, DUOX2, DUOX1, ACOX1, CYBA, INAVA
